# decreased cytoplasmic microtubule depolymerization at plus end at cell tip

Organism: Schizosaccharomyces pombe
Source: PomBase single-locus phenotype annotations

A cellular process phenotype observed in the vegetative growth phase of the life cycle in which cytoplasmic microtubule depolymerization, i.e. the removal of tubulin dimers from a cytoplasmic microtubule, occurs to a lesser extent than normal at the plus end of the microtubule at the cell tip. Normally, rapid depolymerization takes place when the growing plus end of the microtubule reaches the cell tip.

Genes whose perturbation gives this phenotype (2):
- klp8 (kinesin-like protein Klp8): klp8+ (wild_type, Overexpression, microscopy) PMID:31276301
- rgf1 (RhoGEF family guanine nucleotide exchange factor Rgf1): rgf1delta (deletion, microscopy) PMID:39509469

Identifier: FYPO:0007182
Synonyms: decreased cytoplasmic microtubule depolymerisation at plus end at cell tip; decreased cytoplasmic microtubule depolymerization at plus end at cell end; decreased cytoplasmic microtubule depolymerization at plus end at cell tip during vegetative growth; decreased plus-end specific microtubule depolymerization at cell tip; reduced cytoplasmic microtubule depolymerization at plus end at cell tip
Parent terms: is a abnormal microtubule depolymerization during vegetative growth
